Organism: Homo sapiens
Source: ChEA3 tissue library, adipose
Content: genes co-expressed with the factor in samples of this tissue

Co-expressed genes (300):
FHIP2B, PRKD2, SNRNP70, MAP3K11, CRIP2, SH3GLB2, ANO8, RHPN1, MAN2C1, ENGASE, TBC1D17, AKAP17A, TUBGCP6, KANK3, HDAC10, BCAM, EML3, EGFL7, NPEPL1, SH2B1, TAF1C, INPP5E, CHRD, EXD3, NPDC1,
RHOT2, GIGYF1, TINAGL1, VSIR, NISCH, MYO15B, ARHGAP33, PKN3, ULK1, SCARF1, ACAP3, FES, PNPLA7, GSDMD, FBRSL1, DCAF15, LZTR1, LGI4, MAFK, CYGB, KIFC2, ZNF276, HSF4, PALM, TMEM259,
DGKZ, TRIP10, LENG8, AC255361.1, SCNN1D, TNFRSF14, ARHGAP4, SPSB3, TNS2, ARHGEF1, INF2, INO80E, TNK2, TMC6, CROCC, KIF26A, PLA2G4B, PNPLA2, TSC2, VWA1, RASIP1, FCGRT, CPLX1, MAP3K6, TRIM47,
ZMIZ2, LAMA5, TSNARE1, ARRDC1, NBEAL2, MTMR9LP, TBCD, NEIL1, SIN3B, DNM2, APBB3, DCHS1, ABTB1, NOXA1, ZNF316, RALGDS, LAMB2, RGS11, PCED1A, COL18A1, TBKBP1, RAB11B, CORO7, CDK9, CCAR2,
SOX13, LIMS2, WASH2P, CLDN5, LZTS2, HIP1R, LTBP4, HDAC6, AP2A2, SLC12A7, ZNF467, STARD3, HSPA12B, PTOV1, MAPK8IP3, RGL2, PPP1R12C, TYK2, DNAJB2, STK25, TEPSIN, LCAT, UCKL1, RNPEPL1, PHF1,
LRCH4, ADAM15, PACS2, LRP5, SEMA3B, PRR14, GRK2, TUT1, CENPT, PRICKLE4, ABCA7, IRF3, JUP, ZFYVE21, FLYWCH1, MZF1, KAT2A, EGFL8, ZNF76, MLXIPL, CDK10, SIGIRR, GDPD5, CLASRP, CDC37,
PLA2G6, TNFSF12, LMF2, H1-10, TCF7L1, GIT1, FAM193B, ADAMTS10, MIB2, PLXNB1, OTUD5, JAG2, PILRB, TCEA2, TRMT2A, MUM1, DMAP1, ATG4B, LTBP3, LFNG, PBXIP1, AVPR2, DENND6B, NHERF2, TSPAN9,
HYAL2, HECTD3, TFEB, ATN1, CTSF, ADCY4, WBP2, LRSAM1, SOD3, ADM5, MBD6, WASH6P, SORBS3, CXXC1, TAOK2, CPSF1, ITGB4, EGLN2, MUS81, PEAR1, SEMA4C, RANBP3, SRRT, ABCA3, MCF2L,
TSPAN4, SYVN1, ATOH8, HDAC7, EPHB4, EPOR, IFFO1, TBC1D9B, SAFB2, PNKP, SEMA6B, BGLAP, ZDHHC8, PALD1, CHERP, SDR39U1, CCDC154, RTEL1-TNFRSF6B, LYL1, RECQL5, CDK11A, CCM2L, REM1, TNFRSF18, PPT2,
SH2D3C, HOOK2, MMP28, C2CD4C, KMT2B, DUS1L, LEMD2, ARAF, WASH3P, MED15, PLEKHG5, TMEM94, NPIPA1, CCNL2, FADS3, CTDSP1, TLE5, SIPA1, TDRD10, SYMPK, CNPPD1, ABHD17A, CLK2, MLLT6, FAM229A,
PPIL2, SPNS2, INTS11, FBXL6, CD81, XRCC3, TYMP, SGSM3, ZNF335, PLVAP, MLXIP, ADGRG1, DAB2IP, GAK, GGA3, KIFC3, CDH24, PLXND1, ARHGAP45, ANAPC2, ACBD4, NUCB1, IGSF8, SAP25, TMEM8B,
RXRA, CD151, SLC2A8, EHD2, TRIM8, CSNK1D, CNOT12, CIRBP, TSC22D4, TIE1, TELO2, OBSL1, CLCN7, WNT11, FRS3, DOCK6, ULK3, UPF1, ALS2CL, AKAP8L, FCSK, SLC25A29, ARAP3, TFE3, ECE1

Transcription factor: ZSCAN18 (zinc finger and SCAN domain containing 18)
